SLC25A27 (Homo sapiens): relations recorded in curated interaction databases

SLC25A27 interacts with NIT1 (BioGRID) [PMID 27499296]; PRKAR1A (IntAct) [PMID 20195357].